Oryza sativa Japonica Group: curated Gene Ontology annotations (part 10 of 13)
Source: UniProt-GOA
Evidence codes: EXP inferred from experiment; IC inferred by curator; IDA direct assay; IEP expression pattern; IGC genomic context; IGI genetic interaction; IMP mutant phenotype; IPI physical interaction; ISO sequence orthology; ISS sequence or structural similarity; NAS non-traceable author statement; RCA reviewed computational analysis; TAS traceable author statement

abscisic acid binding (molecular function, GO:0010427)
- PYL9: enables, IDA PMID:24743650
- PYL3: enables, IDA PMID:28827170

acetylserotonin O-methyltransferase activity (molecular function, GO:0017096)
- ASMT3: enables, IDA PMID:24033370
- ASMT2: enables, IDA PMID:24033370
- MTS1 (O-methyltransferase 1, chloroplastic): enables, EXP PMID:29901843
- COMT: enables, IDA PMID:26276868
- ASMT1: enables, IDA PMID:24134674; enables, EXP PMID:21210840

actin binding (molecular function, GO:0003779)
- KIN14Q: enables, IDA PMID:21047815; enables, IDA PMID:27250543; enables, IDA PMID:19561334

actin filament binding (molecular function, GO:0051015)
- VLN4: enables, ISS
- VLN2: enables, IDA PMID:26486445
- VLN5: enables, ISS
- VLN1: enables, IDA PMID:20807878; enables, ISS
- VLN3: enables, IDA PMID:20807878; enables, ISS

alcohol dehydrogenase (NAD+) activity (molecular function, GO:0004022)
- LOC_Os02g57040: enables, ISS
- ADH2: enables, ISS
- ADH1: enables, ISS

alcohol-forming very long-chain fatty acyl-CoA reductase (NADP+) activity (molecular function, GO:0080019)
- Os03g0167600: enables, IDA PMID:21705642

aldehyde oxygenase (deformylating) activity (molecular function, GO:0071771)
- GL1-5: enables, EXP PMID:17138699
- GL1-7: enables, ISS
- GL1-4: enables, ISS
- GL1-1: enables, ISS
- GL1-11: enables, ISS
- GL1-10: enables, ISS
- GL1-3: enables, ISS
- GL1-8: enables, ISS
- GL1-9: enables, ISS
- GL1-2: enables, ISS
- GL1-6: enables, ISS

all-trans-nonaprenyl-diphosphate synthase (geranyl-diphosphate specific) activity (molecular function, GO:0052923)
- SPS3 (Probable solanesyl-diphosphate synthase 3, chloroplastic): enables, ISS
- SPS1: enables, EXP PMID:20421194
- SPS2: enables, EXP PMID:20421194

allantoate deiminase activity (molecular function, GO:0047652)
- AAH: enables, IDA PMID:23940254

allene oxide synthase activity (molecular function, GO:0009978)
- CYP74A1 (Allene oxide synthase 1, chloroplastic): enables, ISS
- CYP74A2 (Allene oxide synthase 2): enables, EXP PMID:12596875
- CYP74A4 (Allene oxide synthase 4): enables, ISS

allene-oxide cyclase activity (molecular function, GO:0046423)
- AOC: enables, IMP PMID:23347338; enables, IMP PMID:18786507

alpha-1,4-glucosidase activity (molecular function, GO:0004558)
- LOC_Os06g46284: enables, ISS

alpha-amylase activity (molecular function, GO:0004556)
- AMY1.6: enables, ISS; enables, ISS PMID:1714318
- AMY1.1: enables, ISS
- AMY1.7: enables, ISS; enables, ISS PMID:1714318
- AMY2A (Alpha-amylase isozyme 2A): enables, ISS
- AMY1.3: enables, ISS
- AMY1.2: enables, ISS; enables, ISS PMID:1714318
- AMY1.4: enables, ISS; enables, ISS PMID:2263460

alpha-amylase inhibitor activity (molecular function, GO:0015066)
- RASI (Alpha-amylase/subtilisin inhibitor): enables, IDA PMID:1511747; enables, ISS PMID:1511747

alpha-galactosidase activity (molecular function, GO:0004557)
- LOC_Os10g35110: enables, IDA PMID:12423882

aluminum ion transmembrane transporter activity (molecular function, GO:0015083)
- ABCB25: enables, IDA PMID:22035218
- NRAT1: enables, IDA PMID:20937890

amidase activity (molecular function, GO:0004040)
- AMI1: enables, IDA PMID:27135507

amygdalin beta-glucosidase activity (molecular function, GO:0047668)
- BGLU7 (Beta-glucosidase 7): enables, IDA PMID:14692878

amylopectin binding (molecular function, GO:2001066)
- FLO6: enables, IDA PMID:24456533

anthranilate synthase activity (molecular function, GO:0004049)
- ASB1: enables, IDA PMID:15159631
- ASB2: enables, IDA PMID:15159631
- ASA2: enables, IDA PMID:15159631
- ASA1: enables, IDA PMID:15159631

arabinosyltransferase activity (molecular function, GO:0052636)
- XAT2: enables, IDA PMID:22215597
- XAT3: enables, IDA PMID:22215597

aralkylamine N-acetyltransferase activity (molecular function, GO:0004059)
- SNAT1: enables, IDA PMID:27121038; enables, IDA PMID:24134674; enables, IDA PMID:22998587
- SNAT2: enables, IDA PMID:27121038

arbutin transmembrane transporter activity (molecular function, GO:0042951)
- SUT5: enables, IDA PMID:19965875

arginase activity (molecular function, GO:0004053)
- ARG1 (Arginase 1, mitochondrial): enables, ISS

arogenate dehydratase activity (molecular function, GO:0047769)
- Os07g0694600: enables, IDA PMID:18487352

arsenate reductase (glutaredoxin) activity (molecular function, GO:0008794)
- ACR2.2 (Arsenate reductase 2.2): enables, IDA PMID:17388894
- ACR2.1 (Arsenate reductase 2.1): enables, IDA PMID:17388894

aspartate carbamoyltransferase activity (molecular function, GO:0004070)
- PYRB (Aspartate carbamoyltransferase, chloroplastic): enables, ISS

auxin binding (molecular function, GO:0010011)
- LOC_Os05g05800: enables, ISS
- LOC_Os11g31620: enables, ISS
- LOC_Os04g32460: enables, ISS

auxin efflux transmembrane transporter activity (molecular function, GO:0010329)
- PIN1B: enables, ISS
- PIN3A: enables, ISS
- PIN9: enables, ISS
- PIN2: enables, ISS
- PIN3B: enables, ISS
- PIN1A: enables, ISS
- PIN5B: enables, ISS
- PIN8: enables, ISS
- PIN1C: enables, ISS
- PIN5C: enables, ISS
- PIN5A: enables, ISS
- PIN1D: enables, ISS

beta-D-fucosidase activity (molecular function, GO:0033907)
- BGLU6 (Beta-glucosidase 6): enables, IDA PMID:19587102
- BGLU16: enables, IDA PMID:25219312
- BGLU7: enables, IDA PMID:14692878
- BGLU8 (Beta-glucosidase 8): enables, IDA PMID:19766588
- BGLU26 (Beta-glucosidase 26): enables, IDA PMID:19766588
- BGLU12 (Beta-glucosidase 12): enables, IDA PMID:17196101
- BGLU18: enables, IDA PMID:25219312

beta-L-arabinosidase activity (molecular function, GO:0047701)
- BGLU7: enables, IDA PMID:14692878
- BGLU8: enables, IDA PMID:19766588
- BGLU26: enables, IDA PMID:19766588
- BGLU12: enables, IDA PMID:17196101

beta-N-acetylglucosaminidase activity (molecular function, GO:0016231)
- Cht12: enables, IDA PMID:2034221
- Cht3: enables, ISS PMID:1893114

beta-amylase activity (molecular function, GO:0016161)
- BAMY2 (Beta-amylase 2, chloroplastic): enables, EXP PMID:21512221
- BAMY1 (Beta-amylase 1, chloroplastic): enables, EXP PMID:21512221

beta-carotene isomerase activity (molecular function, GO:0106365)
- D27: enables, EXP PMID:22422982

beta-fructofuranosidase activity (molecular function, GO:0004564)
- NIN3: enables, ISS
- CINV1: enables, EXP PMID:18317796
- CIN2: enables, EXP PMID:18820698; enables, EXP PMID:20416079
- NIN1: enables, EXP PMID:17086397

beta-galactosidase activity (molecular function, GO:0004565)
- BGLU6: enables, IDA PMID:19587102
- BGLU16: enables, IDA PMID:25219312
- BGLU7: enables, IDA PMID:14692878
- BGLU8: enables, IDA PMID:19766588
- BGLU26: enables, IDA PMID:19766588
- BGLU12: enables, IDA PMID:17196101
- BGLU18: enables, IDA PMID:25219312

beta-gentiobiose beta-glucosidase activity (molecular function, GO:0080083)
- BGLU6: enables, IDA PMID:19587102
- BGLU7: enables, IDA PMID:14692878
- BGLU8: enables, IDA PMID:19766588
- BGLU12: enables, IDA PMID:17196101

beta-glucosidase activity (molecular function, GO:0008422)
- BGLU22 (Beta-glucosidase 22): enables, ISS
- BGLU35 (Putative beta-glucosidase 35): enables, ISS
- BGLU6: enables, IDA PMID:19587102
- BGLU13 (Beta-glucosidase 13): enables, ISS
- BGLU30 (Beta-glucosidase 30): enables, ISS
- BGLU32 (Beta-glucosidase 32): enables, ISS
- BGLU16: enables, IDA PMID:25219312
- BGLU23 (Putative beta-glucosidase 23): enables, ISS
- BGLU24 (Beta-glucosidase 24): enables, ISS
- BGLU38 (Beta-glucosidase 38): enables, ISS
- BGLU28 (Beta-glucosidase 28): enables, ISS
- BGLU7: enables, IDA PMID:18308333; enables, EXP PMID:14692878
- BGLU8: enables, IDA PMID:19766588
- BGLU34 (Beta-glucosidase 34): enables, ISS
- BGLU19 (Beta-glucosidase 19): enables, ISS
- BGLU3 (Beta-glucosidase 3): enables, ISS
- BGLU2 (Beta-glucosidase 2): enables, ISS
- BGLU20 (Beta-glucosidase 20): enables, ISS
- BGLU9 (Putative beta-glucosidase 9): enables, ISS
- BGLU26: enables, IDA PMID:19766588
- BGLU1 (Beta-glucosidase 1): enables, ISS
- BGLU12: enables, IDA PMID:17196101
- BGLU15 (Putative beta-glucosidase 15): enables, ISS
- BGLU29 (Beta-glucosidase 29): enables, ISS
- BGLU10 (Beta-glucosidase 10): enables, ISS
- BGLU21 (Beta-glucosidase 21): enables, ISS
- BGLU18: enables, IDA PMID:23811195; enables, IDA PMID:25219312
- BGLU25 (Beta-glucosidase 25): enables, ISS
- BGLU17 (Putative beta-glucosidase 17): enables, ISS
- BGLU11 (Beta-glucosidase 11): enables, ISS
- BGLU27 (Beta-glucosidase 27): enables, ISS
- BGLU5 (Beta-glucosidase 5): enables, ISS
- BGLU4 (Beta-glucosidase 4): enables, ISS
- BGLU31 (Beta-glucosidase 31): enables, ISS

beta-mannosidase activity (molecular function, GO:0004567)
- BGLU7: enables, IDA PMID:14692878
- BGLU8: enables, IDA PMID:19766588
- BGLU26: enables, IDA PMID:19766588

betaine-aldehyde dehydrogenase (NAD+) activity (molecular function, GO:0008802)
- BADH2: enables, IDA PMID:18599581; enables, IDA PMID:18704694; enables, IDA PMID:22534193
- BADH1: enables, IDA PMID:18704694; enables, IDA PMID:22534193; enables, IDA PMID:19850038

blue light photoreceptor activity (molecular function, GO:0009882)
- PHOT1A (Phototropin-1A): enables, IDA PMID:12068117
- PHOT1B (Phototropin-1B): enables, IDA PMID:12068117
- PHOT2 (Phototropin-2): enables, IDA PMID:12068117

cadmium ion binding (molecular function, GO:0046870)
- MT1B (Metallothionein-like protein 1B): enables, IDA PMID:23385446

cadmium ion transmembrane transporter activity (molecular function, GO:0015086)
- NRAT1: NOT enables, IDA PMID:20937890

caffeate O-methyltransferase activity (molecular function, GO:0047763)
- COMT: enables, IGC PMID:23431288; enables, EXP PMID:21210840

calcium ion binding (molecular function, GO:0005509)
- CRO1: enables, TAS PMID:9159940; enables, TAS PMID:7914763; enables, ISS PMID:9159940
- PLA2-II (Probable phospholipase A2 homolog 2): enables, IDA PMID:19457861
- RBOHB (Respiratory burst oxidase homolog protein B): enables, IDA PMID:19864426

calcium-dependent protein serine/threonine kinase activity (molecular function, GO:0009931)
- CPK18: enables, IDA PMID:23456295
- CPK24: enables, IDA PMID:16255173
- CPK23 (Calcium-dependent protein kinase 23): enables, IDA PMID:11910009

calmodulin binding (molecular function, GO:0005516)
- Os01g0155100: enables, IC PMID:16707243
- CBT: enables, IDA PMID:16192280
- KTI12: enables, ISS

carbamoyl-phosphate synthase (ammonia) activity (molecular function, GO:0004087)
- CARB (Carbamoyl phosphate synthase arginine-specific large chain, chloroplastic): enables, ISS

carbamoyl-phosphate synthase (glutamine-hydrolyzing) activity (molecular function, GO:0004088)
- CARA (Carbamoyl phosphate synthase small chain, chloroplastic): enables, ISS
- CARB: enables, ISS

carboxylic ester hydrolase activity (molecular function, GO:0052689)
- STS1: enables, IDA PMID:35748750

cardiolipin synthase (CMP-forming) activity (molecular function, GO:0043337)
- LOC_Os03g17520: enables, ISS

cargo receptor activity (molecular function, GO:0038024)
- CNIH1: enables, IDA PMID:25750424; enables, IDA PMID:28723420

catalase activity (molecular function, GO:0004096)
- CATA: enables, IDA PMID:21979082
- CATC: enables, IDA PMID:26900141; enables, IDA PMID:21979082; enables, EXP PMID:29581216
- CATB: enables, IDA PMID:21979082

cellobiose glucosidase activity (molecular function, GO:0080079)
- BGLU6: enables, IDA PMID:19587102
- BGLU7: enables, IDA PMID:18308333
- BGLU8: enables, IDA PMID:19766588
- BGLU26: enables, IDA PMID:19766588

ceramide kinase activity (molecular function, GO:0001729)
- CERK: enables, IDA PMID:21483860

chitin binding (molecular function, GO:0008061)
- Cht12: enables, ISS PMID:2034221
- CERK1: enables, TAS PMID:23498959
- RLK10: enables, IDA PMID:21070404
- Cht3: enables, ISS PMID:1893114

chitinase activity (molecular function, GO:0004568)
- Cht12: enables, IDA PMID:12885168
- Cht4 (Chitinase 4): enables, IDA PMID:12834284
- Cht2: enables, IDA PMID:18323646; enables, IDA PMID:18211919
- Cht1: enables, IDA PMID:8605293
- Cht3: enables, IDA PMID:18211919; enables, IDA PMID:12834284

chlorophyll(ide) b reductase activity (molecular function, GO:0034256)
- NOL (Chlorophyll(ide) b reductase NOL, chloroplastic): enables, IDA PMID:17416733

chromatin binding (molecular function, GO:0003682)
- LOC_Os02g56130: enables, ISS

cinnamoyl-CoA reductase (NADP+) activity (molecular function, GO:0016621)
- CCR1: enables, IDA PMID:16380417

cinnamyl-alcohol dehydrogenase activity (molecular function, GO:0045551)
- CAD7: enables, IMP PMID:19116760
- CAD8B (Probable cinnamyl alcohol dehydrogenase 8B): enables, ISS
- CAD6 (Probable cinnamyl alcohol dehydrogenase 6): enables, ISS
- CAD1 (Probable cinnamyl alcohol dehydrogenase 1): enables, ISS
- CAD2: enables, IDA PMID:16443696; enables, IMP PMID:16443696
- CAD9 (Probable cinnamyl alcohol dehydrogenase 9): enables, ISS
- CAD8A (Probable cinnamyl alcohol dehydrogenase 8A): enables, ISS
- CAD8D (Probable cinnamyl alcohol dehydrogenase 8D): enables, ISS
- CAD5 (Probable cinnamyl alcohol dehydrogenase 5): enables, ISS
- CAD8C (Probable cinnamyl alcohol dehydrogenase 8C): enables, ISS
- CAD4 (Putative cinnamyl alcohol dehydrogenase 4): enables, ISS
- CAD3 (Probable cinnamyl alcohol dehydrogenase 3): enables, ISS

cis-trans isomerase activity (molecular function, GO:0016859)
- D27: enables, IDA PMID:22422982

coniferin beta-glucosidase activity (molecular function, GO:0047782)
- BGLU16: enables, IDA PMID:25219312
- BGLU18: enables, IDA PMID:25219312

coniferyl-alcohol dehydrogenase activity (molecular function, GO:0050268)
- CAD7: enables, EXP PMID:19116760
- CAD8B: enables, ISS
- CAD6: enables, ISS
- CAD1: enables, ISS
- CAD2: enables, EXP PMID:16443696
- CAD9: enables, ISS
- CAD8A: enables, ISS
- CAD8D: enables, ISS
- CAD5: enables, ISS
- CAD8C: enables, ISS
- CAD4: enables, ISS
- CAD3: enables, ISS

copper ion binding (molecular function, GO:0005507)
- MT1B: enables, IDA PMID:23385446

copper ion transmembrane transporter activity (molecular function, GO:0005375)
- COPT2: enables, IMP PMID:20852017
- COPT1: enables, IMP PMID:20852017

coreceptor activity (molecular function, GO:0015026)
- BAK1: enables, TAS PMID:27424498

cyanate hydratase activity (molecular function, GO:0008824)
- CYN (Cyanate hydratase): enables, IDA PMID:21494323

cyclin-dependent protein serine/threonine kinase inhibitor activity (molecular function, GO:0004861)
- EL2: enables, IDA PMID:17599908

cysteine-type deubiquitinase activity (molecular function, GO:0004843)
- UBP15: enables, EXP PMID:30796160

cysteine-type endopeptidase activity (molecular function, GO:0004197)
- REP1: enables, IDA PMID:8706734
- VPE1: enables, IMP PMID:19154227

cysteine-type peptidase activity (molecular function, GO:0008234)
- ADL1: enables, ISS

cytochrome P450 dependent ent-sandaracopimaradiene 3-hydroxylase activity (molecular function, GO:0102596)
- CYP701A8: enables, EXP PMID:22247270; enables, EXP PMID:23795884

cytochrome-c oxidase activity (molecular function, GO:0004129)
- COX2: enables, ISS
- COX1: enables, ISS

cytokine binding (molecular function, GO:0019955)
- HK6: enables, IDA PMID:22642989
- HK4: enables, IDA PMID:22642989

cytokinin dehydrogenase activity (molecular function, GO:0019139)
- CKX10 (Cytokinin dehydrogenase 10): enables, ISS
- CKX7 (Cytokinin dehydrogenase 7): enables, ISS
- CKX6 (Cytokinin dehydrogenase 6): enables, ISS
- CKX1 (Cytokinin dehydrogenase 1): enables, ISS
- CKX5 (Cytokinin dehydrogenase 5): enables, ISS; enables, IC PMID:12721786
- CKX4 (Cytokinin dehydrogenase 4): enables, ISS; enables, IC PMID:12721786
- CKX3: enables, EXP PMID:36031806; enables, IC PMID:12721786
- CKX11 (Cytokinin dehydrogenase 11): enables, EXP PMID:33448635
- CKX9: enables, EXP PMID:31235564
- CKX2: enables, IDA PMID:15976269; enables, IC PMID:15976269
- CKX8 (Cytokinin dehydrogenase 8): enables, ISS

cytosine C-5 DNA demethylase activity (molecular function, GO:0051747)
- ROS1A: enables, IDA PMID:22448681
- ROS1C: enables, IMP PMID:21896764

damaged DNA binding (molecular function, GO:0003684)
- DBB1: enables, IDA PMID:12711392
- DDB2: enables, IDA PMID:12711392
- LOC_Os02g56130: enables, ISS

deacetylase activity (molecular function, GO:0019213)
- HDAC10: enables, IDA PMID:29247559

delta(3)-delta(2)-enoyl-CoA isomerase activity (molecular function, GO:0004165)
- MFP: enables, EXP PMID:11706039; enables, ISS PMID:8051146

deoxyhypusine monooxygenase activity (molecular function, GO:0019135)
- LOC_Os12g43100: enables, ISS
- LOC_Os12g06620: enables, ISS

deoxyribodipyrimidine photo-lyase activity (molecular function, GO:0003904)
- PHR: enables, IDA PMID:12764611; enables, IDA PMID:17397507

diacylglycerol O-acyltransferase activity (molecular function, GO:0004144)
- DGAT1-2: enables, ISS
- DGAT1-1: enables, ISS

dioxygenase activity (molecular function, GO:0051213)
- GA20OX2: enables, IDA PMID:12077303; enables, IDA PMID:11961544; enables, IDA PMID:30002253

dolichyl-diphosphooligosaccharide-protein glycotransferase activity (molecular function, GO:0004579)
- STT3A: enables, ISS
- STT3B: enables, ISS

double-stranded DNA binding (molecular function, GO:0003690)
- RAD: enables, IDA PMID:15792960
- DMC1A: enables, IDA PMID:15821864
- RRP46: enables, IDA PMID:20660080

double-stranded RNA binding (molecular function, GO:0003725)
- DRB8 (Double-stranded RNA-binding protein 8): enables, IDA PMID:15821876

electron transfer activity (molecular function, GO:0009055)
- LOC_Os09g07570: enables, ISS

endochitinase activity (molecular function, GO:0008843)
- Cht12: enables, IDA PMID:2034221
- Cht7 (Chitinase 7): enables, EXP PMID:10890535
- CLP: enables, IDA PMID:23331415
- Cht3: enables, ISS PMID:1893114

endopeptidase activity (molecular function, GO:0004175)
- REP2 (Asparaginyl endopeptidase Rep2): enables, IDA PMID:12684786

enoyl-CoA hydratase activity (molecular function, GO:0004300)
- MFP: enables, IDA PMID:11706039

ent-cassa-12,15-diene 11-hydroxylase activity (molecular function, GO:0036202)
- CYP76M7: enables, IDA PMID:21985968; enables, EXP PMID:19825834; enables, EXP PMID:22215681
- CYP76M8: enables, IDA PMID:21985968; enables, EXP PMID:22215681

ent-copalyl diphosphate synthase activity (molecular function, GO:0009905)
- CPS2: enables, EXP PMID:15542489

ent-isokaurene C2-hydroxylase activity (molecular function, GO:0036201)
- CYP71Z6: enables, IDA PMID:21985968

ent-isokaurene synthase activity (molecular function, GO:0034281)
- KSL6 (Ent-isokaur-15-ene synthase): enables, EXP PMID:17456599; enables, EXP PMID:16861806

ent-kaurene oxidase activity (molecular function, GO:0052615)
- CYP701A6: enables, IDA PMID:22487175; enables, EXP PMID:22247270

ent-kaurene synthase activity (molecular function, GO:0009899)
- KSL2: enables, IDA PMID:25824047

ent-kaurenoic acid monooxygenase activity (molecular function, GO:0051777)
- KAO: enables, IDA PMID:15075394; enables, ISS

ent-pimara-8(14),15-diene synthase activity (molecular function, GO:0034282)
- KSL5 (Ent-pimara-8(14),15-diene synthase): enables, EXP PMID:16861806; enables, EXP PMID:17456599

ent-sandaracopimaradiene synthase activity (molecular function, GO:0034280)
- KSL10 (Ent-sandaracopimara-8(14),15-diene synthase, chloroplastic): enables, EXP PMID:15388982; enables, EXP PMID:21323642

enzyme binding (molecular function, GO:0019899)
- RAC1: enables, IPI with UniProtKB:Q5ZAJ0 PMID:19864426

enzyme inhibitor activity (molecular function, GO:0004857)
- XIP: enables, IDA PMID:17379695; enables, IDA PMID:18511458
- Chib3H-h: enables, IDA PMID:15895691
- TRXH: enables, IDA PMID:19665023
- RIXI: enables, IDA PMID:15794761
- FOR1: enables, IDA PMID:14750524

epoxide hydrolase activity (molecular function, GO:0004301)
- LKHA4 (Leucine aminopeptidase): enables, ISS

fatty acid 2-hydroxylase activity (molecular function, GO:0080132)
- CYP90B2: enables, IDA PMID:16369540
- CYP90A3: enables, IDA
- CYP90A4: enables, IDA

fatty acid alpha-dioxygenase activity (molecular function, GO:0102672)
- PIOX (Alpha-dioxygenase PIOX): enables, EXP PMID:11909851; enables, EXP PMID:18596034

fatty acid elongase activity (molecular function, GO:0009922)
- KCS20 (Probable 3-ketoacyl-CoA synthase 20): enables, ISS

fatty acid in-chain hydroxylase activity (molecular function, GO:0052722)
- CYP703A3: enables, IDA PMID:24798002

ferredoxin-NADP+ reductase activity (molecular function, GO:0004324)
- LFNR1: enables, ISS
- LFNR2: enables, ISS

ferredoxin-thioredoxin reductase activity (molecular function, GO:0103012)
- LOC_Os09g07570: enables, ISS

ferrous iron binding (molecular function, GO:0008198)
- JMJ703: enables, IDA PMID:23357881

flap endonuclease activity (molecular function, GO:0048256)
- RAD: enables, IDA PMID:15792960

flavanone 2-hydroxylase activity (molecular function, GO:0033771)
- CYP93G2 (Cytochrome P450 93G2): enables, EXP PMID:20647377

flavanone 3-dioxygenase activity (molecular function, GO:0045486)
- F3H-3 (Flavanone 3-dioxygenase 3): enables, EXP PMID:18413994
- F3H-2 (Flavanone 3-dioxygenase 2): enables, EXP PMID:18413994
- F3H-1 (Flavanone 3-dioxygenase 1): enables, EXP PMID:18413994

flavin adenine dinucleotide binding (molecular function, GO:0050660)
- PAO3: enables, IDA PMID:21796433
- PAO4: enables, IDA PMID:21796433
- PAO7: enables, IDA PMID:24634478
- PAO1: enables, IDA PMID:24105034
- PAO5: enables, IDA PMID:21796433

flavone 3'-O-methyltransferase activity (molecular function, GO:0102822)
- COMT: enables, IDA PMID:16412485

flavonoid 3'-monooxygenase activity (molecular function, GO:0016711)
- CYP75B4 (Flavonoid 3'-monooxygenase CYP75B4): enables, EXP PMID:26082402

fructokinase activity (molecular function, GO:0008865)
- FRK1 (Fructokinase-1): enables, EXP PMID:12475618

fructose 1,6-bisphosphate 1-phosphatase activity (molecular function, GO:0042132)
- LOC_Os03g16050 (Fructose-1,6-bisphosphatase, chloroplastic): enables, ISS

fructose-bisphosphate aldolase activity (molecular function, GO:0004332)
- FBA1: enables, ISS; enables, ISS PMID:21782461; enables, ISS PMID:2374721
- FBA2: enables, ISS; enables, ISS PMID:21782461
- ALDP: enables, ISS; enables, ISS PMID:21782461; enables, ISS PMID:8163192
- FBA3: enables, ISS; enables, ISS PMID:21782461

fumarylacetoacetase activity (molecular function, GO:0004334)
- FAH (Fumarylacetoacetase): enables, ISS

galactinol-sucrose galactosyltransferase activity (molecular function, GO:0047274)
- RFS (Galactinol--sucrose galactosyltransferase): enables, IDA PMID:17206375

galactolipid galactosyltransferase activity (molecular function, GO:0046480)
- SFR2 (Beta-glucosidase-like SFR2, chloroplastic): enables, ISS

geranylgeranyl diphosphate synthase activity (molecular function, GO:0004311)
- SPS1: enables, IDA PMID:20421194

gibberellin 2-beta-dioxygenase activity (molecular function, GO:0045543)
- GA2OX6: enables, IDA PMID:18952778
- GA2OX3: enables, IDA PMID:12736788
- GA2OX1: enables, IDA PMID:11244129
- GA2OX5: enables, IDA PMID:18952778

gibberellin 3-beta-dioxygenase activity (molecular function, GO:0016707)
- GA3OX1: enables, IDA PMID:11438692
- GA2OX1: enables, IDA PMID:11244129
- GA3OX2: enables, IDA PMID:11438692

gibberellin binding (molecular function, GO:0010331)
- GID1: enables, IDA PMID:16193045; enables, IDA PMID:19037316

glucan endo-1,3-beta-D-glucosidase activity (molecular function, GO:0042973)
- BGLU6: enables, IDA PMID:19587102
- BGLU7: enables, IDA PMID:14692878

glucan exo-1,3-beta-glucosidase activity (molecular function, GO:0004338)
- BGLU8: enables, IDA PMID:19766588
- BGLU26: enables, IDA PMID:19766588
- BGLU12: enables, IDA PMID:17196101

glucokinase activity (molecular function, GO:0004340)
- HXK5: enables, IMP PMID:19010999
- HXK6: enables, IMP PMID:19010999

glucomannan 4-beta-mannosyltransferase activity (molecular function, GO:0047259)
- CSLA5 (Probable glucomannan 4-beta-mannosyltransferase 5): enables, ISS
- CSLA9 (Probable glucomannan 4-beta-mannosyltransferase 9): enables, ISS
- CSLA1 (Glucomannan 4-beta-mannosyltransferase 1): enables, EXP PMID:17307900
- CSLA6 (Probable glucomannan 4-beta-mannosyltransferase 6): enables, ISS
- CSLA11 (Probable glucomannan 4-beta-mannosyltransferase 11): enables, ISS
- CSLA2 (Probable glucomannan 4-beta-mannosyltransferase 2): enables, ISS
- CSLA4 (Probable glucomannan 4-beta-mannosyltransferase 4): enables, ISS
- CSLA7 (Probable glucomannan 4-beta-mannosyltransferase 7): enables, ISS
- CSLA3 (Probable glucomannan 4-beta-mannosyltransferase 3): enables, ISS

glucosamine 6-phosphate N-acetyltransferase activity (molecular function, GO:0004343)
- LOC_Os02g48650 (Probable glucosamine 6-phosphate N-acetyltransferase 2): enables, ISS
- GNA1: enables, IDA PMID:15849305

glucose-1-phosphate adenylyltransferase activity (molecular function, GO:0008878)
- AGPL2: enables, IDA PMID:24747952
- AGPS2: enables, EXP PMID:24747952

glucose-6-phosphate isomerase activity (molecular function, GO:0004347)
- LOC_Os06g14510: enables, IDA PMID:8722567; enables, ISS PMID:8722567
- LOC_Os03g56460: enables, IDA PMID:8722567; enables, ISS PMID:8722567

glutaminase activity (molecular function, GO:0004359)
- CARA: enables, ISS

glutamine synthetase activity (molecular function, GO:0004356)
- GLN2 (Glutamine synthetase, chloroplastic): enables, ISS
- GLN1-2 (Glutamine synthetase cytosolic isozyme 1-2): enables, EXP PMID:15574840
- GLN1-1 (Glutamine synthetase cytosolic isozyme 1-1): enables, EXP PMID:15574840
- GLN1-3 (Glutamine synthetase cytosolic isozyme 1-3): enables, ISS

glutathione dehydrogenase (ascorbate) activity (molecular function, GO:0045174)
- DHAR1: enables, IDA PMID:19011360

glutathione-disulfide reductase (NADPH) activity (molecular function, GO:0004362)
- GRC2 (Glutathione reductase, cytosolic): enables, ISS

glycerophospholipase activity (molecular function, GO:0004620)
- EG1: enables, IDA PMID:24647160; enables, IDA PMID:27367609

glycerophospholipid phospholipase A1 activity (molecular function, GO:0008970)
- LOC_Os01g46240: enables, ISS
- LOC_Os05g49830: enables, ISS
- LOC_Os01g51360: enables, ISS
- LOC_Os05g49840: enables, ISS
- LOC_Os01g46370: enables, ISS
- LOC_Os01g46290 (Phospholipase A1-II 3): enables, ISS
- LOC_Os01g46250: enables, ISS

glycosyltransferase activity (molecular function, GO:0016757)
- GINT1: enables, IMP PMID:29760197
- BC10: enables, IDA PMID:18939965

guanyl-nucleotide exchange factor activity (molecular function, GO:0005085)
- VPS9A: enables, IMP PMID:23723154

heme oxygenase (decyclizing) activity (molecular function, GO:0004392)
- HO1: enables, ISS PMID:10849355

histone H3 acetyltransferase activity (molecular function, GO:0010484)
- GCN5: enables, IDA PMID:28487409

histone H3K27 methyltransferase activity (molecular function, GO:0046976)
- EZ1: enables, IMP PMID:25400654
- CLF: enables, IMP PMID:25400654

histone H3K27me2/H3K27me3 demethylase activity (molecular function, GO:0071558)
- JMJ705: enables, IDA PMID:24280387

histone H3K4 demethylase activity (molecular function, GO:0032453)
- JMJ703: enables, IDA PMID:23319643

histone H3K4 monomethyltransferase activity (molecular function, GO:0140945)
- TRX1: enables, EXP PMID:24420930

histone H3K4me/H3K4me2/H3K4me3 demethylase activity (molecular function, GO:0034647)
- JMJ703: enables, EXP PMID:23357881

histone H3K9 demethylase activity (molecular function, GO:0032454)
- JMJ706: enables, IDA PMID:18765808

histone H3R17 methyltransferase activity (molecular function, GO:0035642)
- CARM1 (Probable histone-arginine methyltransferase CARM1): enables, ISS

histone H3R2 methyltransferase activity (molecular function, GO:0070611)
- CARM1: enables, ISS

histone H3R26 methyltransferase activity (molecular function, GO:0140903)
- CARM1: enables, ISS

histone H4 acetyltransferase activity (molecular function, GO:0010485)
- GCN5: enables, IDA PMID:28487409

histone deacetylase activity, hydrolytic mechanism (molecular function, GO:0141221)
- HDAC2: enables, ISS
- HDAC3: enables, ISS
- HDAC1: enables, ISS

histone demethylase activity (molecular function, GO:0032452)
- SE14: enables, IMP PMID:24759811

histone methyltransferase activity (molecular function, GO:0042054)
- TRX1: enables, IDA PMID:24420930

homogentisate geranylgeranyltransferase activity (molecular function, GO:0010356)
- HGGT (Homogentisate geranylgeranyltransferase, chloroplastic): enables, ISS

hydrolase activity, acting on glycosyl bonds (molecular function, GO:0016798)
- BGLU6: enables, IDA PMID:19587102

hydroxycinnamoyltransferase activity (molecular function, GO:0050734)
- LOC_Os12g27254 (Spermidine hydroxycinnamoyltransferase 2): enables, IDA PMID:27015846
- TBT1 (Tryptamine benzoyltransferase 1): enables, IDA PMID:27354554
- LOC_Os12g27220 (Spermidine hydroxycinnamoyltransferase 1): enables, IDA PMID:25578276
- LOC_Os09g37200 (Putrescine hydroxycinnamoyltransferase): enables, IDA PMID:27015846
- TBT2 (Tryptamine benzoyltransferase 2): enables, IDA PMID:27354554
- PHT1 (Putrescine hydroxycinnamoyltransferase 1): enables, IDA PMID:27354554
- THT2 (Tryptamine hydroxycinnamoyltransferase 2): enables, IDA PMID:27354554
- AHT1 (Agmatine hydroxycinnamoyltransferase 1): enables, IDA PMID:27354554
- PHT2 (Putrescine hydroxycinnamoyltransferase 2): enables, IDA PMID:27354554
- THT1 (Tryptamine hydroxycinnamoyltransferase 1): enables, IDA PMID:27354554
- PHT3 (Putrescine hydroxycinnamoyltransferase 3): enables, IDA PMID:27354554
